Organism: Mus musculus
Source: Gene Ontology annotations
Aspect: biological process
Evidence codes: IDA direct assay; IEA electronic annotation; IGI genetic interaction; IMP mutant phenotype

Genes annotated directly (5):
- Aurka (aurora kinase A): acts upstream of or within, IMP (occurs in secondary oocyte) PMID:21274965
- Ccnb2 (cyclin B2): acts upstream of or within, IDA PMID:23541922; IMP PMID:23541922
- Cenpe (centromere protein E): acts upstream of or within, IMP PMID:23541922
- Fbxo5 (F-box protein 5): acts upstream of or within, IDA (occurs in oocyte) PMID:17190794
- Ndc80 (NDC80 kinetochore complex component): acts upstream of or within, IGI with Ccnb2 PMID:23541922; IMP PMID:23541922 | involved in, IEA

GO term: spindle assembly involved in female meiosis I
The aggregation, arrangement and bonding together of a set of components to form the spindle during meiosis I of a meiotic cell cycle in females. An example of this is found in Drosophila melanogaster.
Identifier: GO:0007057
Parent terms: is a spindle assembly involved in female meiosis; part of female meiosis I
